Set: Endplate Acetylcholinesterase Deficiency (Disorder)
Species: Homo sapiens
Database: Harmonizome dataset DisGeNET Gene-Disease Associations
Link: https://www.disgenet.org/browser/0/1/0/C1864233
Set type: disease
Association: gene-disease associations curated from genetic association studies
Measurement: genetic association by data aggregation from genome-wide association and other genetic association studies

Genes (7):
DOK7, IL2, IFNG, COLQ, ACHE, DHRS3, CRP
